Compounds and their targets, Probes & Drugs
Organism: Homo sapiens

PD182265: NOS3 (cellular pActivity 6.64); NOS2 (biochemical pActivity 7.66; cellular pActivity 6.7)
N-(Chlorophenyl)-N'-Hydroxyguanidine: NOS3 (inhibitor)
PD007077: NOS3 (inhibitor)
PD007417: NOS3 (inhibitor)
PD007484: NOS3 (inhibitor)
Se-Ethyl-Isoselenourea: NOS3 (inhibitor)
PD007961: NOS3 (inhibitor)
PD040701: NOS3 (inhibitor)
PD042781: NOS3 (inhibitor)
L-Homoarginine: NOS3 (inhibitor)
CACODYLIC ACID: NOS3 (inhibitor); AKR1B1 (inhibitor)
FENOXAPROP-ETHYL: NOS3 (stimulator)
IMR-1: NOTCH1 (binding agent; biochemical pActivity 4.96)
Odoroside A: NOTCH1 (cellular pActivity 5.38)
USCHARIN: NOTCH1 (cellular pActivity 6.4)
CRENIGACESTAT: NOTCH1 (inhibitor); NOTCH4 (inhibitor)
VAREGACESTAT: NOTCH3 (biochemical pActivity 8.07); NOTCH1 (biochemical pActivity 8.11)
CL-259275: NOTUM (biochemical pActivity 4.3)
PD217809: NOTUM (biochemical pActivity 4.92); KDM4E (biochemical pActivity 4.65)
MPP+ iodide: NOTUM (biochemical pActivity 5.76)
ABC99: NOTUM (biochemical pActivity 6.77; cellular pActivity 7.05)
Carboxylesterase-IN-2: NOTUM (biochemical pActivity 8.15; cellular pActivity 6.89)
Carboxylesterase-IN-3: NOTUM (biochemical pActivity 8.3; cellular pActivity 6.96)
LP-922056: NOTUM (biochemical pActivity 8.96; cellular pActivity 7.66)
PD243202: NOTUM (cellular pActivity 4.0)
OSM-S-13: NOTUM (cellular pActivity 5.7)
OSM-S-4: NOTUM (cellular pActivity 5.72)
PD128271: NOTUM (cellular pActivity 6.35)
PD242626: NOTUM (cellular pActivity 6.73)
PD193225: NOTUM (inhibitor; covalent; biochemical pActivity 5.37)
PD193224: NOTUM (inhibitor; covalent; biochemical pActivity 6.72)
PD194209: NOTUM (inhibitor; covalent; biochemical pActivity 7.04; cellular pActivity 6.66)
PD193226: NOTUM (inhibitor; covalent; biochemical pActivity 7.92; cellular pActivity 6.52)
ML-090: NOX1 (biochemical pActivity 5.95)
MMV020750: NOX1 (biochemical pActivity 6.05; cellular pActivity 6.29); SMPD3 (cellular pActivity 7.7)
GLX351322: NOX4 (cellular pActivity 5.3); CYBB (cellular pActivity 4.4)
Azaleatin: NOX4 (cellular pActivity 6.13)
PD129085: NOX4 (cellular pActivity 7.02)
compound 87 [PMID: 20942471]: NOX4 (inhibitor; biochemical pActivity 7.33)
NUCLEOZIN: NP (biochemical pActivity 7.85)
